# antennal lobe glomerulus DM5

Organism: Drosophila melanogaster
Source: FlyBase phenotype annotations (phenotypic class, or the anatomical structure affected)

Dorso-medial glomerulus of the adult antennal lobe. It lies dorsomedial to glomerulus VM5.

Genes whose perturbation gives this phenotype (7):
- ct (cut): ct<db3> PMID:17276922; ct<C145> (somatic clone) PMID:17276922
- TkR99D (Tachykinin-like receptor at 99D): TkR99D<RNAi.UAS> (chemical conditional) PMID:19625621
- vvl (ventral veins lacking): vvl<dfr-B129> (somatic clone) PMID:12553905
- Chi (Chip): Chi<e5.5> PMID:17276922
- tup (tailup): tup<1> PMID:17276922; tup<isl-1> (somatic clone) PMID:17276922
- nub (nubbin): nub<2> PMID:17220884
- Atg1 (Autophagy-related 1): Atg1<3> (somatic clone) PMID:21589871

Identifier: FBbt:00003940
Synonyms: antennal glomerulus DM5
Parent terms: is a adult olfactory antennal lobe glomerulus
